mmu-miR-12186-5p
Mus musculus, DIANA-TarBase v9

Targets supported by HITS-CLIP (5):
Adnp, Gm20716, Itgb3, Mlec, Pttg1ip
